lymph
Homo sapiens, Harmonizome dataset GeneRIF Biological Term Annotations

A clear, watery, sometimes faintly yellowish fluid derived from body tissues that contains white blood cells and circulates throughout the lymphatic system, returning to the venous bloodstream through the thoracic duct. Lymph acts to remove bacteria and certain proteins from the tissues, transport fat from the small intestine, and supply mature lymphocytes to the blood. (BRENDA Tissue and Enzyme Source Ontology, BTO_0000855)

Set type: biological term
Association: gene-biological term associations from literature-supported statements describing functions of genes
Measurement: association by literature curation

Genes (754):
ABCB1, ABCC4, ABCE1, ABCG2, ACE, ACKR2, ACKR3, ADAM10, ADAM12, ADAM17, ADAMTS1, ADAMTS9, ADM, AFP, AGER, AGR2, AGTR1, AGTR2, AKT1, AKT2, ALDH1A1, ALYREF, AMFR, ANXA1, ANXA2,
ANXA3, ANXA4, ANXA7, APAF1, APC, APEX1, APOA1, AQP1, AQP3, AQP5, AQP8, ATG10, ATM, AURKB, B2M, BAD, BAX, BBC3, BCL2, BCL2L1, BDNF, BECN1, BGN, BIRC2, BIRC5,
BIRC7, BLACAT1, BMAL1, BMI1, BMP4, BMP7, BPIFA1, BRAF, BRCA1, BRK1, BRMS1, BSG, BTG1, C1QBP, CA1, CA2, CA9, CACYBP, CALD1, CALR, CAPG, CAPN2, CASC3, CASS4, CAV1,
CBR3-AS1, CCAT2, CCBE1, CCDC88A, CCL1, CCL17, CCL19, CCL2, CCL21, CCL22, CCN1, CCN2, CCN5, CCNB1, CCND1, CCND2, CCND3, CCNE1, CCNE2, CCNG1, CCNG2, CCNT1, CCR1, CCR4, CCR5,
CCR6, CCR7, CD1D, CD200, CD207, CD209, CD24, CD274, CD34, CD38, CD4, CD40, CD44, CD63, CD70, CD74, CD82, CD9, CD99, CDH1, CDH11, CDH17, CDK1, CDK4, CDKN1A,
CDKN1B, CDKN2A, CDO1, CDX2, CEACAM1, CEACAM5, CEMIP, CHEK2, CHFR, CHGA, CIP2A, CITED1, CKS1B, CKS2, CLDN1, CLDN4, CLDN7, CLEC4C, CMKLR1, CNTN1, COL18A1, COL1A1, COL4A6, CRIPTO, CRNN,
CRP, CSE1L, CSF1, CSNK1A1, CSPG4, CTAG1B, CTLA4, CTNNA1, CTNNB1, CTNND1, CTSB, CTSD, CTTN, CUL1, CXCL1, CXCL12, CXCL13, CXCL2, CXCL5, CXCL8, CXCR2, CXCR3, CXCR4, CXCR5, CXCR6,
DAPK1, DICER1, DKK1, DKK3, DLL4, DLX4, DNM2, DNPEP, DOCK8, DPPA2, DPYD, DPYSL3, DSC3, DSG3, E2F1, EBAG9, EDN1, EDNRA, EDNRB, EEF1D, EFEMP1, EGF, EGFL7, EGFR, EGR1,
EIF4E, EIF4EBP1, ELAVL1, ELF3, EMP1, EMP3, EMSY, ENG, EP300, EPAS1, EPCAM, EPHA1, EPHA10, EPHB4, EPO, EPOR, ERAP1, ERBB2, ERBB3, ERCC1, ERG, ESR1, ESR2, ETS1, ETV4,
EZH2, EZR, F2R, F2RL1, F3, FABP5, FABP6, FANCD2, FAP, FAS, FASLG, FBN2, FBXW7, FCMR, FCRL4, FERMT3, FGF19, FGFR1, FGFR2, FGFR3, FHIT, FLNA, FLOT2, FLT1, FLT4,
FN1, FOLH1, FOS, FOSB, FOXA1, FOXC2, FOXO3, FOXP3, FRAT1, FSCN2, FUBP1, FUT2, FUT4, FXYD3, FXYD5, G3BP1, G3BP2, GABARAPL1, GAD2, GALNT3, GGCT, GHR, GJA1, GJB1, GJB2,
GKN2, GLI1, GLI3, GPX3, GRB7, GRPR, GSTM1, GSTM3, GSTP1, GSTT1, GUCY2C, GUSB, GZMB, H2AX, HDAC1, HEY1, HGF, HIF1A, HK2, HLA-DQB1, HLA-G, HMGA1, HMGA2, HMGB1, HMOX1,
HOMER1, HOTAIR, HOXB7, HOXD9, HPSE, HSD17B14, HSD17B3, HSPA5, HSPA9, HSPB2, HSPD1, HSPE1, HTRA1, HTRA2, HYAL3, IBSP, ICAM1, ICAM3, ID1, ID2, IDO1, IFNA2, IGF1R, IGFBP2, IGFBP5,
IL10, IL17A, IL1A, IL1B, IL2, IL21, IL21R, IL22, IL24, IL27, IL2RA, IL6, IL6R, IL7, IL7R, ING4, IRF3, IRF7, ITGA3, ITGA4, ITGA5, ITGAV, ITGB1, ITGB2, ITGB4,
ITGB6, JAG1, JUP, KCNH1, KDR, KHDRBS1, KIF2C, KIRREL2, KISS1, KISS1R, KIT, KLF17, KLF4, KLF5, KLK13, KLK3, KLK6, KLRB1, KLRK1, KPNA2, KRAS, KRT17, KRT19, KRT20, KRT34,
KRT5, KRT7, KRT75, L1CAM, LAMA3, LAMB3, LAMC2, LAMP3, LAPTM4B, LCK, LDHA, LEPQTL1, LEPR, LGALS1, LGALS2, LGALS3, LGR5, LIMA1, LIN28B, LINC00312, LLGL1, LLGL2, LOX, LOXL2, LTA,
LTO1, LYVE1, LZTS1, MACROD1, MAGEA3, MAGEA4, MAGEC1, MAGEC2, MAL, MAML1, MAP1LC3B, MAP3K1, MAP3K7, MAPK1, MAPK3, MAPK7, MAPK8, MAPT, MBD1, MBP, MCAM, MCM2, MCM5, MCM7, MDK,
MDM2, MET, MGMT, MIA, MIA3, MICA, MICB, MIF, MIR106A, MIR10B, MIR124-3, MIR126, MIR130A, MIR135A1, MIR143, MIR146A, MIR148A, MIR155, MIR181A2, MIR183, MIR195, MIR19A, MIR200C, MIR203A, MIR205,
MIR206, MIR20A, MIR21, MIR210, MIR214, MIR223, MIR2861, MIR31, MIR335, MIR34A, MIR373, MIR429, MIR451A, MIR92A1, MIR92A2, MIRLET7A1, MKI67, MLH1, MME, MMP1, MMP11, MMP13, MMP14, MMP15, MMP2,
MMP21, MMP3, MMP7, MMP8, MMP9, MRPL44, MS4A1, MSI1, MSLN, MSN, MST1R, MTA1, MTA2, MTA3, MTDH, MTOR, MUC1, MUC16, MUC2, MUC4, MX1, MYB, MYC, NAA10, NANOG,
NAT2, NCOA3, NDC80, NDRG1, NDRG2, NEDD9, NES, NEWENTRY, NFIC, NFKB1, NGF, NKX3-1, NME1, NOB1, NOD2, NOS2, NOS3, NOTCH1, NR3C2, NRP2, NT5E, NTRK2, NUMA1, NUS1, OCLN,
ODC1, OLFM4, ORAI1, PAK1, PARP1, PAX8, PCA3, PCNA, PDCD1, PDGFB, PDGFRA, PDIA6, PDLIM7, PDPN, PECAM1, PER1, PF4V1, PGF, PGR, PHB1, PIK3CA, PIM1, PITX2, PIWIL1, PLAU,
PLAUR, PLCE1, PMAIP1, POSTN, POU5F1, PPARG, PRDX1, PRF1, PRKCQ, PRKDC, PROM1, PROX1, PSAP, PSCA, PSME3, PTCH1, PTEN, PTGES3, PTGS2, PTHLH, PTK2, PTP4A1, PTP4A2, PTP4A3, PTPN11,
PTPRG, PTTG1, PXN, RAB27B, RAB5A, RAC1, RACK1, RAD51, RARB, RASSF1, RASSF2, RASSF5, RB1, RECK, RELA, RET, RGS16, RGS5, RHOA, RHOC, RIGI, ROCK1, ROS1, RRM1, RSF1,
RUNX3, RXRA, S100A11, S100A2, S100A4, S100A6, S100A8, S100A9, S1PR1, SATB1, SCARB2, SCGB1D4, SCGB2A1, SCGB2A2, SELE, SELL, SENP1, SERPINA1, SERPINA3, SERPINB3, SERPINB4, SERPINB5, SERPINE1, SERPINE2, SERPINF1,
SFN, SH2B1, SHH, SIRT1, SKAP1, SKIC3, SKP2, SLC25A27, SLC2A1, SLC2A3, SLC39A6, SLC3A2, SLC7A5, SMAD2, SMAD3, SMAD4, SMAD7, SMARCE1, SNAI1, SNAI2, SNCA, SNCB, SNCG, SOCS1, SOCS3,
SOD2, SOX10, SOX18, SOX2, SP1, SPARC, SPATA2, SPHK1, SPINT1, SPINT2, SPNS2, SPP1, SPRR2B, SRC, SRD5A2, SSTR4, ST14, STAB2, STAR, STARD10, STARD3, STAT1, STAT3, STC2, STMN1,
STOML2, STUB1, SYK, TACSTD2, TAGLN, TBK1, TERC, TERT, TFF1, TFF2, TFF3, TFPI, TFPI2, TG, TGFA, TGFB1, TGFBR2, THBS1, THBS2, THY1, TIAM1, TIMP1, TIMP2, TLR2, TLR4,
TLR9, TMEM97, TMPRSS4, TMSB4X, TNC, TNF, TNFRSF11A, TNFRSF11B, TNFRSF4, TNFRSF6B, TNFRSF9, TNFSF11, TNS4, TOP2A, TP53, TP63, TRA, TRAP1, TRIM25, TRIM29, TRIT1, TRPV6, TSPAN1, TWIST1, TXN,
TYMP, TYMS, TYRP1, UBD, UBE2I, UCA1, UMPS, UPP1, VCAM1, VCAN, VEGFA, VEGFC, VEGFD, VIM, VLDLR, WFDC2, WNT1, WT1, WWOX, XIAP, ZBTB16, ZBTB33, ZDHHC2, ZEB1, ZEB2,
ZFHX3, ZNF148, ZNF217, ZNF384
